# alpha helical protein insertion into mitochondrial outer membrane

Organism: Canis lupus familiaris
Source: Gene Ontology annotations
Aspect: biological process
Evidence codes: IEA electronic annotation

The import of alpha helical and tail-anchored proteins from the cytosol and their insertion into the mitochondrial outer membrane.

Genes annotated directly (1):
- TOMM70 (translocase of outer mitochondrial membrane 70): involved in, IEA

Identifier: GO:7770059
Parent terms: is a intracellular protein transport; is a protein insertion into mitochondrial outer membrane; is a protein localization to mitochondrion; is a protein localization to membrane; is a mitochondrial protein import pathway
